# Thymus-macrophage

Organism: Homo sapiens
Source: Harmonizome dataset Tabula Sapiens Gene-Cell Associations
Set type: cell type
Association: gene-cell type associations by differential expression of gene across cell types
Measurement: gene expression by RNA-seq

macrophage from thymus associated with CL_0000235 (Tabula Sapiens)

Genes (100):
MS4A6E, MATK, SLAMF9, HMOX1, CTSB, TMIGD3, CD68, TM4SF19, ATP6V0C, MERTK, TIMD4, SLC40A1, PMFBP1, TTYH3, ITGAX, ACE, RAB7B, C5AR2, TNFSF13, CCDC88A, ANKH, PLTP, LEP, MMP19, ALCAM,
CD84, SLC36A1, LGALS9, CMKLR1, PLA2G7, MYO7A, CPM, TNFRSF11A, DCSTAMP, CD163, IL13RA1, MYO5A, MCOLN1, NCEH1, DENND4C, LGMN, NR1H3, GCLC, CD36, STAB1, DHRS9, SLC38A6, MRC1, SH2B3, GOLGA7B,
MS4A4E, FMN1, AP2A2, NPL, MFSD1, SPATA25, ABCA1, TNS3, GNG10, RNASE1, IL10, DNAJC25-GNG10, NRIP3, BEST1, MMP9, MAFB, NRROS, CCSAP, FERMT3, SLC16A10, SLC8B1, CSF1R, ADAP2, FCGRT, C3AR1,
LYVE1, CASS4, CCR1, RAB20, PLD3, COLGALT1, PLEKHO2, SLC1A3, P2RX4, CYFIP1, ATP8B4, PTPRE, HEATR3, SPRED1, SCARB2, ITGB5, TRPV2, ADAM9, GLMP, ITGB2, FCHO2, CHST15, HCLS1, FKBP15, DMXL2
